Organism: Homo sapiens
Source: miEAA, NPInter mature

microRNAs (1):
- hsa-miR-106a-3p

microRNA set: FKBP1A-SDCBP2
